Set: rac2
Organism: Homo sapiens
Source: Harmonizome dataset GeneRIF Biological Term Annotations
Set type: biological term
Association: gene-biological term associations from literature-supported statements describing functions of genes
Measurement: association by literature curation
ras-related C3 botulinum toxin substrate 2 (rho family, small GTP binding protein Rac2). This gene encodes a member of the Ras superfamily of small guanosine triphosphate (GTP)-metabolizing proteins. The encoded protein localizes to the plasma membrane, where it regulates diverse processes, such as secretion, phagocytosis, and cell polarization. Activity of this protein is also involved in the generation of reactive oxygen species. Mutations in this gene are associated with neutrophil immunodeficiency syndrome. There is a pseudogene for this gene on chromosome 6. [provided by RefSeq, Jul 2013] (NCBI Entrez Gene Database, 5880)

Genes (27):
- AGT (angiotensinogen)
- CDC42 (cell division cycle 42)
- CXCL12 (C-X-C motif chemokine ligand 12)
- CXCL8 (C-X-C motif chemokine ligand 8)
- CXCR4 (C-X-C motif chemokine receptor 4)
- CYBB (cytochrome b-245 beta chain)
- DOCK1 (dedicator of cytokinesis 1)
- DOCK2 (dedicator of cytokinesis 2)
- DOCK9 (dedicator of cytokinesis 9)
- ELMO1 (engulfment and cell motility 1)
- GNAQ (G protein subunit alpha q)
- GNB1 (G protein subunit beta 1)
- GNG2 (G protein subunit gamma 2)
- ITGAM (integrin subunit alpha M)
- ITGB2 (integrin subunit beta 2)
- NCF1 (neutrophil cytosolic factor 1)
- NCF2 (neutrophil cytosolic factor 2)
- NOS2 (nitric oxide synthase 2)
- PLCB2 (phospholipase C beta 2)
- PLCG2 (phospholipase C gamma 2)
- PLD2 (phospholipase D2)
- PREX1 (phosphatidylinositol-3,4,5-trisphosphate dependent Rac exchange factor 1)
- RAC1 (Rac family small GTPase 1)
- RAC2 (Rac family small GTPase 2)
- RACK1 (receptor for activated C kinase 1)
- RHOH (ras homolog family member H)
- SRC (SRC proto-oncogene, non-receptor tyrosine kinase)
